Compounds and their targets, DrugCentral
Organism: Cryptosporidium parvum

nitazoxanide: Pyruvate dehydrogenase [NADP(+)] (PFOR; inhibitor; mechanism of action; enzyme)
trimethoprim: Bifunctional dihydrofolate reductase-thymidylate synthase (DHFR-TS; pIC50 5.4; enzyme)
